Gene set: regulation of cardiac muscle cell differentiation
Species: Homo sapiens
Database: Harmonizome dataset GO Biological Process Annotations 2025
Description: Any process that modulates the frequency, rate or extent of cardiac muscle cell differentiation. (Gene Ontology, GO_2000725)
Link: http://amigo.geneontology.org/amigo/term/GO:2000725
Set type: biological process
Association: gene-biological process associations from curated gene annotations
Measurement: association by literature curation

Genes (10):
- WNT3A (Wnt family member 3A)
- TGFB1 (transforming growth factor beta 1)
- FRS2 (fibroblast growth factor receptor substrate 2)
- DKK1 (dickkopf Wnt signaling pathway inhibitor 1)
- MEF2C (myocyte enhancer factor 2C)
- SOX6 (SRY-box transcription factor 6)
- EFNB2 (ephrin B2)
- MYOCD (myocardin)
- BMP2 (bone morphogenetic protein 2)
- FZD7 (frizzled class receptor 7)
